Phenotype: absent parietal bone
Species: Mus musculus
Database: Mouse Genome Informatics, Mammalian Phenotype annotations of single-gene genotypes
Description: absence of the paired membranous bones located between the frontal and occipital bones that are large, curved and quadrilateral in outline, articulate with each other at the midline in the sagittal suture, and form most of the superior and lateral aspects of the cranium
Identifier: MP:0004419
Synonyms: absent parietal bones
Parent terms: is a abnormal parietal bone morphology

Genes whose perturbation gives this phenotype (9):
- Apaf1 (apoptotic peptidase activating factor 1): Apaf1<ytj>/Apaf1<ytj> PMID:23892366
- Disp1 (dispatched RND transporter family member 1): Disp1<icb>/Disp1<tm1Amc> PMID:15269168
- Gtf2ird1 (general transcription factor II I repeat domain-containing 1): Gtf2ird1<Gt(XE465)Byg>/Gtf2ird1<+> PMID:19109438
- Hhat (hedgehog acyltransferase): Hhat<Tg(TFAP2A-cre)1Will>/Hhat<Tg(TFAP2A-cre)1Will> PMID:23055936
- Hspg2 (perlecan (heparan sulfate proteoglycan 2)): Hspg2<tm1Ref>/Hspg2<tm1Ref> PMID:10579729
- Ski (ski proto-oncogene): Ski<tm1Cco>/Ski<tm1Cco> PMID:9284043
- Sp8 (trans-acting transcription factor 8): Sp8<tm1Smb>/Sp8<tm1Smb> PMID:23872235
- Tcof1 (treacle ribosome biogenesis factor 1): Tcof1<tm1Mjd>/Tcof1<+> PMID:10888597
- Tfap2a (transcription factor AP-2, alpha): Tfap2a<tm1Jae>/Tfap2a<+> PMID:11967920
